# DRGX (dorsal root ganglia homeobox)

Organism: Homo sapiens
Source: ChEA3 tissue library, colon
Content: genes co-expressed with the factor in samples of this tissue

Co-expressed genes (300):
RP11-281O15.5, MAGEE2, HMGN1P20, AC012493.1, AC087499.5, RP11-77I22.4, AC130464.1, HMGN1P15, RP11-66N11.6, REXO1L12P, ZFAND6P1, PRR13P4, Z83313.1, RARRES2P1, PTP4A2P2, RP5-890O15.3, RP11-173E2.1, RP11-760D2.7, GAPDHP67, RPS15, SRRM1P3, ALG3P1, KB-1683C8.1, THAP12P1, CTD-2013N17.1,
RP11-694O4.1, PCDHB8, KRT8P32, AC005522.6, HNRNPA1P52, NDUFAF4P3, CTBP2P4, RP3-437C15.1, TSGA10IP, PGM5P4, RP5-934G17.6, MTRF1LP2, CTD-2192J16.24, SLC25A47P1, RPL31P28, RP11-571M6.15, HSPB2-C11orf52, RPL7AP28, ANXA2P1, ZMYND12, CDCA4P4, OR6M1, AC002310.17, PPP1R12BP1, RP13-150K15.1,
GLYATL1P1, STARD6, ZBTB8OSP2, RP11-1036E20.7, AC068522.4, UBTFL11, YBX1P6, KRT14, IGBP1P4, RP11-627K11.1, OCIAD2, MYL12B, C1QTNF8, RP11-459A10.1, PIP5KL1, CTB-134H23.3, KRT8P25, RPL13AP3, RP11-617J18.1, RP11-128B16.5, KRASP1, GAPDHP58, CIB1, IL2, RP11-290O12.1,
RP11-16L9.1, PPP2R1B, NOG, UQCR10, NTNG1, RPSAP76, KCNK7, RP11-129B9.1, CNFN, RPS15AP6, ESPNP, CACNG2, RP11-1109M24.14, AP000687.1, RPS2P1, CLYBL, PSMA8, NALF1, GGT6, GDPD2, RPL7AP30, EEF1A1P17, RPS26P28, CH507-42P11.1, SEC63P1,
NUDT8, RP5-862P8.3, DRC10, PPP1R2B, TRBV20OR9-2, CTAGE9, RPSA2, HMGB1P37, CCL7, CRLF2, ZNF209P, FAAH, KIR2DL4, RNF181, RPSAP44, IDNK, RP11-334E6.2, IL31RA, HSPA8P5, SUMF1, RPS2P4, HMGB1P16, RPL21P127, RP11-727A23.1, TUBAL3,
IMP3, YWHAZP6, KRT18P9, ZNF807P, RP1-130L23.1, LSMEM2, EFNA4, LRRTM1, VRK3, SDCBPP2, ID2, COX8A, RPL6P21, RP11-312J18.3, KLF7P1, MANBAL, MGST2, RNF121, LEMD3, ZMAT5, XXCOS-LUCA11.5, RPSAP43, MTATP6P18, AQP8, RP5-1100H13.3,
ACAA2, EIF3LP3, RP11-775B15.3, RP11-12N13.1, CTSA, RP11-601I15.1, RP11-804H8.5, SLURP1, RP11-718L23.1, NPSR1, HSD17B10, BCL2L10, RPL36AL, IKBKB, BIN2P2, NCBP2AS2, BLCAP, DAPL1, PCDH8, KLHL32, MRPL3P1, RP11-226E21.4, CFL1P2, HKDC1, SMUG1,
FRMD1, SLC66A3, CTC-507E12.1, FAM90A20, ARV1, GOLGA8O, FAM90A27P, ZNF836, CNOT4P1, EEF1A1P24, SIX3, NDRG2, KRT8P2, BLNK, AC013268.3, RP3-400B16.2, POLE4, C19orf25, RP11-540D14.8, RPL12P35, TTLL10, POLR2L, C5orf15, IGKV6-21, PAX4,
C14orf180, BOLA2B, DCTPP1, LRRC47, ACOX3, RNASEL, RP11-463C8.4, FOXE3, PDCL, MAIP1, ZNF420, PRRT3, RSPO1, RPL7P59, RP11-25H11.1, RP11-220D10.1, CKLF, WTAPP1, CHMP2B, SPSB1, ALG1, SDHAP1, TPM3P1, ANXA2P2, PGGT1BP1,
RPL32P26, RP11-324H7.1, PLA2G10, CYP2S1, HLA-F, HSPB1P1, GMPR2, RP11-149F8.3, YWHAEP7, SCGB2A1, EFNA3, SENP8, RP11-92K2.2, LPCAT4, DOC2A, IER3IP1, RP11-111K18.1, RNF130, PTGER2, SNAPC5, GNAS, CENPT, KB-1582A10.1, KRT8P50, IL32,
CLVS1, NTRK1, CTAGE16P, ABC13-47488600E17.1, VWC2L, BCKDHA, MB, TMEM234, YBX1P1, AC096582.9, HSP90AB3P, OACYLP, VAMP8, MIXL1, SUCLG2P2, SLC60A2P1, LONP2, ANP32BP1, ROPN1, MED31, CNGA1, C1QTNF12, MARK2, RP11-64B16.2, COX16,
DNAJB6, OR11M1P, RP11-91P24.1, DELE1, CTC-458A3.1, RP11-536P16.5, RP5-878I13.1, RP11-234A1.1, MRS2, POGLUT1, CTC-484M2.1, ZSWIM4, GJD2, TMEM126A, ABHD14A-ACY1, RP11-367J7.4, THAP7, TRBV9, SPTSSA, NICOL1, AC009133.22, HMGN5, GOLGA2P10, RPLP2, GAPDHP2
